CodY-1 iModulon
Staphylococcus aureus USA300, iModulonDB, dataset staph_precise165

Regulator: CodY
Function: AA/Nucleotide Metabolism
Category: regulatory
Overlap with the known regulon: precision 62%, recall 36%
Method: independent component analysis of an RNA expression compendium
Expression variance explained: 3.12%

Member genes:
- azlC (USA300HOU_RS00050): azaleucine resistance protein AzlC [Amino acid transport and metabolism]
- azlD (USA300HOU_RS00055): membrane protein [Function unknown]
- metX (USA300HOU_RS00060): homoserine O-acetyltransferase [Amino acid transport and metabolism]
- adhC (USA300HOU_RS00275): alcohol dehydrogenase [Energy production and conversion]
- dppB (USA300HOU_RS01055): membrane protein [Inorganic ion transport and metabolism]
- dppC (USA300HOU_RS01060): peptide ABC transporter permease [Inorganic ion transport and metabolism]
- rlP (USA300HOU_RS01065): peptide ABC transporter substrate-binding protein [Amino acid transport and metabolism]
- ggT (USA300HOU_RS01070): gamma-glutamyltransferase [Amino acid transport and metabolism]
- brnQ (USA300HOU_RS01625): branched-chain amino acid transporter II carrier protein [Amino acid transport and metabolism]
- USA300HOU_RS01885: metal-dependent hydrolase [Function unknown]
- metE (USA300HOU_RS01890): 5-methyltetrahydropteroyltriglutamate-- homocysteine methyltransferase [Amino acid transport and metabolism]
- metf-2 (USA300HOU_RS01895): bifunctional homocysteine S-methyltransferase/methylenetetrahydrofolate reductase [Amino acid transport and metabolism]
- metC (USA300HOU_RS01900): cystathionine beta-lyase [Amino acid transport and metabolism]
- metB (USA300HOU_RS01905): cystathionine gamma-synthase [Amino acid transport and metabolism]
- metn1 (USA300HOU_RS02325): methionine import ATP-binding protein MetN 1 [Inorganic ion transport and metabolism]
- USA300HOU_RS02330: ABC transporter permease [Inorganic ion transport and metabolism]
- metQ (USA300HOU_RS02335): ABC transporter substrate-binding protein [Inorganic ion transport and metabolism]
- gltB (USA300HOU_RS02375): glutamate synthase [Amino acid transport and metabolism]
- hisC (USA300HOU_RS03910): histidinol-phosphate aminotransferase [Amino acid transport and metabolism]
- raiA (USA300HOU_RS04065): ribosomal subunit interface protein [Translation, ribosomal structure and biogenesis]
- yisU (USA300HOU_RS04340): hypothetical protein [Function unknown]
- metN (USA300HOU_RS04405): methionine import ATP-binding protein MetN 2 [Inorganic ion transport and metabolism]
- metI (USA300HOU_RS04410): ABC transporter permease [Inorganic ion transport and metabolism]
- metQ (USA300HOU_RS04415): methionine ABC transporter substrate-binding protein [Inorganic ion transport and metabolism]
- oppB (USA300HOU_RS04890): peptide ABC transporter permease [Inorganic ion transport and metabolism]
- oppC (USA300HOU_RS04895): peptide ABC transporter permease [Inorganic ion transport and metabolism]
- oppA (USA300HOU_RS04915): ABC transporter substrate-binding protein [Amino acid transport and metabolism]
- alsT (USA300HOU_RS05020): sodium:alanine symporter [Amino acid transport and metabolism]
- USA300HOU_RS05025: acetylesterase [Inorganic ion transport and metabolism]
- USA300HOU_RS05095: hypothetical protein
- USA300HOU_RS15225: lactococcin 972 family bacteriocin [Function unknown]
- USA300HOU_RS05125: hypothetical protein [Function unknown]
- USA300HOU_RS05130: hypothetical protein [Function unknown]
- yujD (USA300HOU_RS05135): ABC transporter ATP-binding protein [Defense mechanisms]
- codY (USA300HOU_RS06315): GTP-sensing pleiotropic transcriptional regulator CodY [Transcription]
- USA300HOU_RS06615: hypothetical protein
- lysC (USA300HOU_RS06745): aspartate kinase [Amino acid transport and metabolism]
- hoM (USA300HOU_RS06750): homoserine dehydrogenase [Amino acid transport and metabolism]
- thrC (USA300HOU_RS06755): threonine synthase [Amino acid transport and metabolism]
- thrB (USA300HOU_RS06760): homoserine kinase [Amino acid transport and metabolism]
- trpE (USA300HOU_RS06960): anthranilate synthase component I [Amino acid transport and metabolism]
- trpG (USA300HOU_RS06965): glutamine amidotransferase [Amino acid transport and metabolism]
- trpD (USA300HOU_RS06970): anthranilate phosphoribosyltransferase [Amino acid transport and metabolism]
- trpC (USA300HOU_RS06975): indole-3-glycerol-phosphate synthase [Amino acid transport and metabolism]
- trpF (USA300HOU_RS06980): N-(5'-phosphoribosyl)anthranilate isomerase [Amino acid transport and metabolism]
- trpB (USA300HOU_RS06985): tryptophan synthase subunit beta [Amino acid transport and metabolism]
- lysC (USA300HOU_RS07095): aspartate kinase [Amino acid transport and metabolism]
- asD (USA300HOU_RS07100): aspartate-semialdehyde dehydrogenase [Amino acid transport and metabolism]
- dapA (USA300HOU_RS07105): 4-hydroxy-tetrahydrodipicolinate synthase [Amino acid transport and metabolism]
- dapB (USA300HOU_RS07110): 4-hydroxy-tetrahydrodipicolinate reductase [Amino acid transport and metabolism]
- dapH (USA300HOU_RS07115): 2,3,4,5-tetrahydropyridine-2,6-dicarboxylate N-acetyltransferase [Amino acid transport and metabolism]
- hipO (USA300HOU_RS07120): hydrolase [Amino acid transport and metabolism]
- alr2 (USA300HOU_RS07125): alanine racemase 2 [Cell wall/membrane/envelope biogenesis]
- sgaA (USA300HOU_RS09140): aminotransferase class V [Amino acid transport and metabolism]
- serA (USA300HOU_RS09145): D-3-phosphoglycerate dehydrogenase [Amino acid transport and metabolism]
- amtB (USA300HOU_RS11000): ammonia permease [Inorganic ion transport and metabolism]
- ilvD (USA300HOU_RS11060): dihydroxy-acid dehydratase [Amino acid transport and metabolism]
- ilvC (USA300HOU_RS11075): ketol-acid reductoisomerase [Amino acid transport and metabolism]
- ilvA (USA300HOU_RS11100): L-threonine dehydratase biosynthetic IlvA [Amino acid transport and metabolism]
- modF (USA300HOU_RS11620): iron ABC transporter ATP-binding protein [Inorganic ion transport and metabolism]
- yocS (USA300HOU_RS12565): sodium transporter [Function unknown]
- USA300HOU_RS13800: hypothetical protein
- USA300HOU_RS15925
- USA300HOU_RS13810: hypothetical protein
- USA300HOU_RS13890: lactate dehydrogenase [Energy production and conversion]
- mtnE (USA300HOU_RS13895): N-succinyldiaminopimelate aminotransferase [Amino acid transport and metabolism]
- pfos/R (USA300HOU_RS13945): membrane protein [Function unknown]
- USA300HOU_RS15590: hypothetical protein
- yfnA (USA300HOU_RS14110): amino acid permease [Amino acid transport and metabolism]
- gabT (USA300HOU_RS14115): aspartate aminotransferase family protein [Amino acid transport and metabolism]
- USA300HOU_RS14120: hypothetical protein
- USA300HOU_RS14230: glutathione peroxidase [Post-translational modification, protein turnover, and chaperones]
- USA300HOU_RS14235: hypothetical protein
- hisA (USA300HOU_RS14520): 1-(5-phosphoribosyl)-5-((5- phosphoribosylamino)methylideneamino)imidazole-4- carboxamide isomerase [Amino acid transport and metabolism]
- hisH (USA300HOU_RS14525): imidazole glycerol phosphate synthase subunit HisH [Amino acid transport and metabolism]
- hisB (USA300HOU_RS14530): imidazoleglycerol-phosphate dehydratase [Amino acid transport and metabolism]
- hisC (USA300HOU_RS14535): histidinol-phosphate aminotransferase [Amino acid transport and metabolism]
- hisD (USA300HOU_RS14540): histidinol dehydrogenase [Amino acid transport and metabolism]
- hisG (USA300HOU_RS14545): ATP phosphoribosyltransferase [Amino acid transport and metabolism]
- hisZ (USA300HOU_RS14550): ATP phosphoribosyltransferase regulatory subunit [Amino acid transport and metabolism]
- USA300HOU_RS14555: polysaccharide deacetylase
- USA300HOU_RS14560: GNAT family acetyltransferase [Translation, ribosomal structure and biogenesis]
- cbiQ (USA300HOU_RS14565): cobalt ABC transporter permease [Inorganic ion transport and metabolism]
- ykoD (USA300HOU_RS14570): heme ABC transporter ATP-binding protein [Inorganic ion transport and metabolism]
- USA300HOU_RS14575: DUF3816 family protein [Function unknown]
- USA300HOU_RS14580: DNA-directed RNA polymerase subunit delta [Function unknown]
